# asthma, nasal polyps, and aspirin intolerance

Organism: Rattus norvegicus
Source: Alliance of Genome Resources disease annotations
Evidence codes: IEA electronic annotation

A respiratory system disease characterized by asthma, aspirin-induced bronchoconstriction, and nasal polyps.

Associated genes (3):
- Tbx21 (T-box transcription factor 21): implicated via orthology, IEA based on TBX21 (Hsa)
- Ptger2 (prostaglandin E receptor 2): implicated via orthology, IEA based on PTGER2 (Hsa)
- Nos2 (nitric oxide synthase 2): marker via orthology, IEA based on NOS2 (Hsa)

Identifier: DOID:0111579
Synonyms: ASA Triad
Parent terms: is a aspirin-induced respiratory disease; is a Nasal Polyps
